SERPINB9 (Homo sapiens): relations recorded in curated interaction databases

SERPINB9 interacts with ACTRT1 (BioGRID) [PMID 33961781]; BRCA1 (BioGRID) [PMID 34591612]; BRD7 (IntAct/BioGRID/HPRD) [PMID 16169070]; CASP1 (BioGRID) [PMID 10477277]; CASP10 (BioGRID) [PMID 17479112]; CASP4 (BioGRID/HPRD) [PMID 10477277]; CASP8 (BioGRID) [PMID 17479112]; CCDC90B (IntAct/BioGRID/HPRD) [PMID 16169070]; CD81 (BioGRID) [PMID 23463506]; CDK2 (BioGRID) [PMID 21319273]; COPS6 (IntAct/BioGRID/HPRD) [PMID 16169070]; CRMP1 (IntAct/BioGRID/HPRD) [PMID 16169070]; ECH1 (IntAct/BioGRID/HPRD) [PMID 16169070]; EEF1A1 (IntAct/BioGRID/HPRD) [PMID 16169070]; ERG28 (IntAct/BioGRID/HPRD) [PMID 16169070]; FAM24B (BioGRID) [PMID 33961781]; GAPDH (IntAct/BioGRID/HPRD) [PMID 16169070]; GBP2 (IntAct/BioGRID/HPRD) [PMID 16169070]; GDF9 (IntAct/BioGRID/HPRD) [PMID 16169070]; GZMB (BioGRID/HPRD) [PMID 8910377]; IGSF21 (IntAct/BioGRID) [PMID 16169070]; IGSF8 (BioGRID) [PMID 23463506]; IKBIP (BioGRID) [PMID 33961781]; IRF9 (HPRD) [PMID 16169070]; LMNA (BioGRID) [PMID 32344865].
SERPINB9 interacts with LRIF1 (BioGRID/HPRD) [PMID 16169070]; MCM2 (BioGRID) [PMID 25963833]; MED31 (IntAct/BioGRID/HPRD) [PMID 16169070]; NUP35 (BioGRID) [PMID 32344865]; PARP1 (BioGRID) [PMID 35013556]; PLEKHM1 (IntAct/BioGRID/HPRD) [PMID 16169070]; PPIAL4C (BioGRID) [PMID 33961781]; PRKCE (IntAct/BioGRID) [PMID 31980649]; PRKN (BioGRID) [PMID 35256949]; PRNP (IntAct/BioGRID) [PMID 29791485]; PRPF40A (IntAct/BioGRID/HPRD) [PMID 16169070]; RBM48 (IntAct/BioGRID/HPRD) [PMID 16169070]; RCL1 (BioGRID) [PMID 33961781]; RIF1 (IntAct) [PMID 16169070]; SETDB1 (IntAct/BioGRID/HPRD) [PMID 16169070]; SLCO2B1 (HPRD) [PMID 16169070]; ST3GAL3 (BioGRID) [PMID 33961781]; TEX101 (IntAct/BioGRID) [PMID 30097533]; TIMD4 (BioGRID) [PMID 33961781]; TLE1 (IntAct/BioGRID/HPRD) [PMID 16169070]; TP53 (IntAct/BioGRID/HPRD) [PMID 16169070]; TRAF5 (IntAct/BioGRID) [PMID 25416956, 32296183]; TUBB2A (IntAct/BioGRID) [PMID 16169070]; UBR1 (IntAct/BioGRID/HPRD) [PMID 16169070]; UNC119 (IntAct/BioGRID/HPRD) [PMID 16169070].
SERPINB9 interacts with VAPA (IntAct/BioGRID) [PMID 28514442, 33961781]; XRCC6 (IntAct/BioGRID/HPRD) [PMID 16169070]; ZHX1 (IntAct/BioGRID) [PMID 16169070].